Pathway: Notch
Organism: Homo sapiens
Source: NetPath, Enrichment Map gene sets

Genes (49):
- DLL4 (delta like canonical Notch ligand 4)
- LEF1 (lymphoid enhancer binding factor 1)
- KAT2B (lysine acetyltransferase 2B)
- MAPK1 (mitogen-activated protein kinase 1)
- SKP1 (S-phase kinase associated protein 1)
- MFNG (MFNG O-fucosylpeptide 3-beta-N-acetylglucosaminyltransferase)
- NFKB1 (nuclear factor kappa B subunit 1)
- TCF3 (transcription factor 3)
- PSEN2 (presenilin 2)
- FHL1 (four and a half LIM domains 1)
- NCOR1 (nuclear receptor corepressor 1)
- PIK3R1 (phosphoinositide-3-kinase regulatory subunit 1)
- CCN3 (cellular communication network factor 3)
- RBPJ (recombination signal binding protein for immunoglobulin kappa J region)
- MAGEA1 (MAGE family member A1)
- APH1B (aph-1B gamma-secretase subunit)
- SRC (SRC proto-oncogene, non-receptor tyrosine kinase)
- SPEN (spen family transcriptional repressor)
- CIRSR (corepressor of RBPJ and splicing regulator)
- MAPK3 (mitogen-activated protein kinase 3)
- STAT3 (signal transducer and activator of transcription 3)
- GSK3B (glycogen synthase kinase 3 beta)
- SMAD1 (SMAD family member 1)
- SIN3A (SIN3 transcription regulator family member A)
- LFNG (LFNG O-fucosylpeptide 3-beta-N-acetylglucosaminyltransferase)
- PSENEN (presenilin enhancer, gamma-secretase subunit)
- DLL3 (delta like canonical Notch ligand 3)
- RELA (RELA proto-oncogene, NF-kB subunit)
- RBX1 (ring-box 1)
- SKP2 (S-phase kinase associated protein 2)
- NCOR2 (nuclear receptor corepressor 2)
- NOTCH4 (notch receptor 4)
- HDAC2 (histone deacetylase 2)
- DTX1 (deltex E3 ubiquitin ligase 1)
- EP300 (EP300 lysine acetyltransferase)
- HES1 (hes family bHLH transcription factor 1)
- FURIN (furin, paired basic amino acid cleaving enzyme)
- MAML3 (mastermind like transcriptional coactivator 3)
- MAML1 (mastermind like transcriptional coactivator 1)
- HES6 (hes family bHLH transcription factor 6)
- YY1 (YY1 transcription factor)
- JAG2 (jagged canonical Notch ligand 2)
- SAP30 (Sin3A associated protein 30)
- APP (amyloid beta precursor protein)
- NOTCH2 (notch receptor 2)
- FBXW7 (F-box and WD repeat domain containing 7)
- RING1 (ring finger protein 1)
- MAML2 (mastermind like transcriptional coactivator 2)
- SNW1 (SNW domain containing 1)
